Organism: Rattus norvegicus
Source: Gene Ontology annotations
Aspect: biological process
Evidence codes: IEA electronic annotation; IMP mutant phenotype; ISO sequence orthology

Genes annotated directly (8):
- Rcc1 (regulator of chromosome condensation 1): involved in, IEA; ISO
- Tbx20 (T-box transcription factor 20): involved in, IMP PMID:27572266
- Cep120 (centrosomal protein 120): involved in, IEA
- Usp19 (ubiquitin specific peptidase 19): involved in, IMP PMID:19015242
- Prmt6 (protein arginine methyltransferase 6): involved in, IEA; ISO
- Lef1 (lymphoid enhancer binding factor 1): involved in, ISO
- Igf1r (insulin-like growth factor 1 receptor): involved in, IEA
- Nudt16 (nudix hydrolase 16): involved in, ISO

Further genes annotated to more specific terms (279):
Kat5, Bub1, Adam17, Becn1, Ccnd2, Tgfb1, Ncapg, Stox1, Mapk15, Camk2d, Plscr1, Cpeb1, Med1, Macroh2a1, Ccn2, Rb1, Birc5, Mtbp, Cd28, Ddx3x, Csf1r, Tmod3, Tbx2, Gja1, Fbxo5,
Smc6, Cdc73, Egfr, Rhoa, Mir29a, Kat2b, Cpap, Kif20b, Apex1, Cul3, Npm1, Piwil2, Kif14, Ankrd31, Rptor, Cdc25b, Mir214, Rad51b, Cyp1a1, Mastl, Rab11fip3, Smc4, Edn1, Npm2, Sfpq,
Rpl17, Tbx1, Cenpv, Smpd3, E2f8, Anp32b, Ino80, Dbf4, Cul4b, Aurkb, Rgcc, Anapc5, Pim1, Spast, Rad21, Mir124-1, Crebbp, Nsmce2, Chek2, Mepce, Dyrk3, Smarcd3, Epgn, Akt1, Ppp1r35,
Edn3, Ccnd3, Cep295, Tert, Dazl, Stil, Sirt2, Cspp1, Aif1, Cenpe, Meiosin, Plk1, Gipc1, Kcnn4, Tfdp1, Igf2, Cdc25c, Cdk4, Rdx, Ncaph, Ndc80, Rrm1, Anxa1, Rab11fip4, Kcna5,
Dtl, Pbx1, Aurka, Pkp3, Met, Ccnb1, Ddr2, Phip, Camk2b, Cxcr5, Pkp4, Dync1h1, Xrcc3, Ereg, Ccne1, Mir21, Atrx, Kif23, Slf1, Numa1, Cdk7, Gen1, Smc2, Dmrt1, Tpr,
Ubxn2b, Ranbp1l1, Wiz, Npr2, Eif4g1, Ppp1r10, Slf2, Kif3b, Stra8, Sox15, Nsfl1c, Ezh2, Cit, Mblac1, Sh2b1, Pkn2, Cdc7, Cdc6, Ccnd1, Prdm9, Tnf, Nup62, Mir124-2, Wnk1, Hspa2,
Vps4b, Hnrnpu, Poc1a, Opn1mw, Mir124-3, Msx1, Chmp3, E2f7, Klhl18, Cdc14a, Rrm2b, C1h11orf98, Paf1, Lsm10, Plcb1, Mad2l1bp, Il1a, Egf, Tas1r2, Cdc25a, Sack1d, Adamts1, Rrm2, Neurog1, Rcc2,
Orc1, Wnt5a, Gpsm2, Cdc42, Drd3, Mir295-1, Ube2c, Pebp1, Fgfr1, Ccdc15, Pagr1, Sstr5, Tas2r121, Ooep, Mad1l1, Atad5, Eif4g3, Insr, Cul4a, Poldip2, Exoc7, Lrp5, Anapc11, App, Tgfa,
Mdm2, Prap1, Ncapg2, Spdya, Smc5, Stxbp4, Nme4, Ect2, Sin3a, Ankrd17, Gli1, Fgf10, Map10, Ins2, Prkar2a, Nusap1, Ube2e2, Igf1, Mir295-2, Prkce, Or1a1b, Plrg1, Ska3, Ncapd2, Hoxa13,
Ube2b, Sass6, Sgo2, Anapc7, Rab11a, Map3k20, Larp7, Ccne2, Msx2, Fen1, Npb, Rock2, Cpsf3, Kmt2e, Mir222, Azin1, Dync1li1, Rad51ap1, Wnt10b, Cdc20, Ncaph2, Ranbp1, Plcg2, Racgap1, Ddx11,
Mrgprx2, Btc, Cdk2, Akap1, Mta3, Rad18, Arf6, Sphk1, Brd4, Ncapd3, Cdk1, Mad2l1, Pdgfb, Mir221, Wnt4, Drd2, Rxfp3, Ska1, Lsm11, Tp63, Il1b, Rad51c, Mir208a, Pdgfrb, Poc1b,
Fgf8, Spag5, Plk4, Rgccl1

GO term: positive regulation of cell cycle process
Any process that increases the rate, frequency or extent of a cellular process that is involved in the progression of biochemical and morphological phases and events that occur in a cell during successive cell replication or nuclear replication events.
Identifier: GO:0090068
Parent terms: is a regulation of cell cycle process; is a positive regulation of cell cycle
Regulates: positively regulates cell cycle process
Child terms with annotated genes: positive regulation of nuclear cell cycle DNA replication (6); positive regulation of centrosome duplication (6); positive regulation of cytokinesis (42); positive regulation of DNA endoreduplication (2); positive regulation of meiotic nuclear division (20); positive regulation of mitotic nuclear division (48); positive regulation of sister chromatid cohesion (12); positive regulation of centriole replication (11); positive regulation of mitotic centrosome separation (4); positive regulation of chromosome segregation (28); positive regulation of G0 to G1 transition (7); positive regulation of mitotic cell cycle spindle assembly checkpoint (7); positive regulation of cell cycle phase transition (123); positive regulation of meiotic DNA double-strand break formation (1); positive regulation of G1 to G0 transition (1); positive regulation of meiotic cell cycle process involved in oocyte maturation (10); positive regulation of mitotic DNA damage checkpoint (1); positive regulation of replicative senescence (1); positive regulation of mitotic nuclear envelope disassembly (1); positive regulation of chromosome separation (27); positive regulation of spindle assembly (5)
